# female gonad morphogenesis

Organism: Rattus norvegicus
Source: Gene Ontology annotations
Aspect: biological process
Evidence codes: ISO sequence orthology

The process in which a female gonad is generated and organized.

Genes annotated directly (1):
- Smad4 (SMAD family member 4): acts upstream of or within, ISO

Identifier: GO:0061040
Parent terms: is a gonad morphogenesis; part of female gonad development
